Gene set: use
Species: Homo sapiens
Database: Harmonizome dataset GeneRIF Biological Term Annotations
Set type: biological term
Association: gene-biological term associations from literature-supported statements describing functions of genes
Measurement: association by literature curation

Genes (863):
ABCA1, ABCA4, ABCB1, ABCC2, ABCG2, ABL1, ACE, ACE2, ACKR3, ACVR2A, ADAM10, ADAM15, ADAM29, ADAMTS13, ADCY6, ADD1, ADGRL4, ADH1B, ADH1C, ADH7, ADM, ADORA1, ADORA2A, ADORA2B, ADORA3,
ADRB1, ADRB2, AFP, AGER, AGO1, AGO2, AGT, AGTR1, AICDA, AKAP4, AKT1, ALDH1A1, ALDH2, ALK, ALMS1, ALOX15, ALOX5AP, ALPG, ALPI, AMACR, AMH, ANG, ANKK1, ANO1, ANO6,
ANTXR1, ANXA2, AOC1, AOC3, APLN, APOA1, APOA5, APOB, APOBEC3A, APOE, APOL1, APP, APPL1, AQP1, AQP2, AQP3, AQP4, AR, AREG, ARG1, ARHGAP18, ARID3A, ARNT2, ARRB2, ART3,
ASS1, ATG5, ATOH1, ATP12A, ATP4B, ATR, ATRN, AURKB, AVP, B2M, BACE1, BAG1, BAIAP3, BAX, BBOX1, BCHE, BCL2, BCL2L1, BCL2L11, BCL6, BCR, BDKRB1, BDKRB2, BDNF, BGLAP,
BIN1, BIRC5, BMP2, BMP4, BMP6, BMP7, BMPR2, BNIP3, BRAF, BRCA1, BRCA2, BTC, C1GALT1, C1QBP, C4A, CA9, CALCA, CAMTA1, CAPN10, CAPN3, CARTPT, CASP3, CASP9, CAT, CAV1,
CBX5, CCL11, CCL2, CCL21, CCL7, CCN5, CCND1, CCNH, CCNT1, CCR3, CCR5, CCR7, CCR8, CD19, CD2, CD209, CD22, CD274, CD33, CD34, CD36, CD3G, CD4, CD40, CD40LG,
CD44, CD46, CD52, CD55, CD58, CD59, CD74, CD80, CDK1, CDK12, CDK4, CDKN1B, CDKN1C, CDKN2A, CDKN2C, CEACAM1, CFH, CFHR1, CFHR3, CFLAR, CFTR, CGA, CHGA, CHMP4B, CHRM3,
CHRM4, CHRM5, CHRNA1, CHRNA3, CHRNA4, CHRNA5, CHRNA6, CHRNA7, CHRNB4, CISD1, CKAP4, CKM, CLASP1, CLDN1, CLDN6, CLDN7, CLDN8, CLEC10A, CLEC7A, CLIP1, CLTRN, CNR1, CNR2, COL11A1, COL17A1,
COL1A1, COL2A1, COMT, CPSF6, CPT1C, CR1, CREB1, CREBBP, CRH, CRHR1, CRP, CSF1, CSF2, CSF3, CST3, CSTF2, CTSD, CTSK, CWC22, CX3CL1, CX3CR1, CXCL12, CXCL16, CXCL5, CXCL8,
CXCR2, CXCR3, CXCR4, CXCR6, CYP17A1, CYP19A1, CYP1A1, CYP1A2, CYP1B1, CYP21A2, CYP2A6, CYP2B6, CYP2C19, CYP2C9, CYP2D6, CYP3A4, DCTN1, DDB1, DDX17, DHFR, DIABLO, DICER1, DLGAP5, DMD, DMPK,
DNASE1, DNMT3A, DOT1L, DRD1, DRD2, DRD3, DRD4, DROSHA, DSC2, DSG2, DSG3, DTNA, DUSP1, DUSP3, DYRK1A, E2F1, EDN1, EDNRB, EEF1A2, EGF, EGFR, EHMT2, EIF4A3, EIF4G2, EIF5A,
ELANE, ELAVL1, ELN, EML4, ENG, EP300, EPCAM, EPO, ERBB2, ERCC1, ESR1, ESR2, F10, F11R, F2, F2R, F2RL1, F3, F5, F7, F8, FAAH, FAS, FASLG, FAT1,
FCGR2A, FCGR3A, FDFT1, FGF2, FGF21, FGF23, FGFR1, FGFR2, FHIT, FLT3, FLT3LG, FMR1, FN1, FOLR1, FOXP2, FPR1, FPR2, FRMD7, FTO, FURIN, FUT2, FUT3, GABRA2, GABRG1, GABRG2,
GCG, GCH1, GCNT3, GDF15, GDNF, GH1, GHR, GHRHR, GHRL, GHSR, GJB2, GLA, GLCCI1, GMIP, GNAQ, GNB3, GNLY, GOLPH3, GOT1, GP6, GPC3, GPR15, GPT, GRIN2B, GRM5,
GSTA1, GSTM1, GSTP1, GSTT1, GTF2B, GUCY2D, GZMB, H2AX, HAMP, HBA1, HBB, HCFC1, HCK, HCN1, HCST, HDAC1, HEY1, HGF, HIF1A, HLA-A, HLA-B, HLA-DOA, HLA-DQB1, HLA-DRB1, HLA-G,
HLF, HMGA2, HMGB1, HMOX1, HOXA10, HP, HPBP, HPR, HPRT1, HRH1, HSD11B1, HSD17B1, HSPG2, HTR1A, HTR1B, HTR2A, HTR2C, HTRA1, HTRA2, ICAM1, IDH1, IDH2, IDO1, IFNG, IFNGR1,
IFNL1, IFNL2, IFNL3, IGAN1, IGF1, IGF1R, IGF2, IGF2BP3, IGFBP3, IGH, IKZF1, IL10, IL13, IL15, IL15RA, IL18, IL1B, IL1RN, IL2, IL21, IL33R, IL4, IL6, IL7, IL7R,
ILK, IRAG1, IRGM, ITGA2, ITGA2B, ITGA4, ITGA5, ITGAV, ITGB1, ITGB3, ITGB7, ITIH4, ITPA, JAK3, KAT5, KCNH1, KCNJ3, KCNQ1, KDM1A, KDR, KIF6, KIR2DL4, KIR3DL2, KIT, KL,
KLF2, KLK3, KLK4, KLK8, KPNA1, KPNA2, KRAS, KRT19, L1CAM, L1TD1, LALBA, LAMA5, LAMB1, LAMB3, LAMC1, LAMC2, LAT, LAT2, LCN2, LCT, LEF1, LEP, LGALS1, LGALS3, LGALS4,
LGALS7, LIF, LPL, LRAT, LRP5, LRP8, LTB4R, MAGEC2, MAOA, MAP2K1, MAP2K2, MAPK1, MAPK14, MAPK3, MAPKAP1, MAPT, MAT2B, MB, MBL2, MBNL1, MC4R, MCL1, MCM10, MCM2, MCM5,
MDFIC, MED15, MET, MGMT, MIER1, MIF, MIR137, MIR146A, MIR191, MIR200B, MIR205, MIR206, MIR21, MIR23A, MIR375, MIR425, MIR661, MKI67, MME, MMP1, MMP12, MMP13, MMP14, MMP2, MMP8,
MMP9, MPG, MPO, MPV17, MR1, MS4A1, MSH2, MSH6, MSLN, MT-ATP6, MTA1, MTHFR, MTM1, MTMR6, MTOR, MUC5AC, MUC6, MVK, MX1, MYC, MYD88, MYH8, MYL9, NAGA, NANOG,
NAPSA, NAT1, NAT2, NCOA2, NDRG2, NECTIN1, NEWENTRY, NF1, NF2, NFASC, NFE2L2, NFKB1, NGF, NKX2-1, NLRP3, NLRX1, NME1, NOD2, NOG, NOS1AP, NOS2, NOS3, NOTCH1, NOTCH2, NOTCH3,
NPC1, NPPB, NQO1, NR1H4, NR1I2, NR3C1, NRAS, NRF1, NRG1, NTNG1, NUDT21, OGG1, OPRK1, OPRM1, OSBPL1A, P2RX2, P2RX5, P2RY12, PADI2, PAEP, PAFAH1B1, PAK1, PALLD, PARP1, PAX8,
PCA3, PCNA, PDCD1, PDCD6IP, PDGFRB, PDHA1, PDPN, PDS5B, PDZK1IP1, PFKFB4, PHPT1, PI4KA, PIBF1, PIK3CA, PITX2, PKP4, PLA2G10, PLAAT3, PLAGL1, PLAT, PLCB2, PLD2, PLG, PLIN1, PLK1,
PNLIP, PODXL, POLA1, POLB, POLG, POLK, POLR1A, POLR1C, POLR1D, PON1, POSTN, POU5F1, PPARA, PPARG, PPBP, PPP1CA, PRAM1, PRDX1, PRKAA1, PRKAB1, PRKACA, PRKCA, PRKCE, PRKCZ, PRKDC,
PRL, PRLR, PRMT1, PRMT6, PROC, PROM1, PRPF31, PRPF8, PSMB9, PSTPIP1, PTAFR, PTCH1, PTEN, PTGDS, PTGER2, PTGER4, PTGIR, PTGIS, PTGS1, PTGS2, PTH, PTK2, PTP4A3, PTPN13, PTPN22,
QSOX1, R3HCC1, RAC1, RAD18, RAD50, RAD54L, RAN, RAPGEF3, RASGRF2, RASSF1, RB1, RECK, RELA, REN, REST, RGMA, RGS2, RGS5, RHD, RHOH, RIC3, RLN1, RNF168, RNF169, RNU6-1,
RNU6-6P, RPE65, RPL23, RPS6KB1, RRP1B, RSRC1, RUNX1, RYR2, S100A4, S100B, S100P, SAFB, SART3, SATB1, SCARB1, SCGB1A1, SCGB2A2, SCN1A, SCN1B, SCN5A, SDC1, SELE, SELP, SELPLG, SEMG1,
SENP1, SERPINA1, SERPINC1, SERPINF1, SHBG, SIRT1, SLC15A1, SLC16A1, SLC19A1, SLC22A16, SLC22A3, SLC26A4, SLC29A1, SLC29A4, SLC2A1, SLC40A1, SLC44A1, SLC45A3, SLC46A1, SLC5A1, SLC5A5, SLC6A3, SLC6A4, SMC2, SNCA,
SORL1, SOST, SOX2, SP1, SP3, SPAG9, SPARC, SPECC1L, SPECC1L-ADORA2A, SPINT1, SPINT2, SPP1, SPTB, SQSTM1, SRXN1, SRY, SSB, SSTR4, ST14, STAT1, STAT3, STAU1, STIM1, STK11, STMN1,
SULT1A1, SYNCRIP, SYTL1, TAC3, TAL1, TAS2R13, TBP, TBX21, TBXT, TCF7L2, TCIM, TERT, TF, TFR2, TFRC, TG, TGFB1, TGFBR3, TH, THBS1, TIGAR, TIMP1, TIMP2, TIMP4, TLR2,
TLR4, TLR7, TLR8, TLR9, TMLHE, TMTC1, TMTC2, TNF, TNFRSF10B, TNFRSF12A, TNFRSF13C, TNFRSF18, TNFSF10, TNFSF4, TNNI3, TNNT2, TOB2, TOP2A, TP53, TP63, TP73, TPBG, TPI1, TRA, TRB,
TRRAP, TSG101, TSHB, TSLP, TUBB3, TWIST1, TXN, TXNRD3, TYMP, UBC, UCP2, UGT1A4, UGT1A6, UGT3A2, UIMC1, UPP2, UTS2, UTS2R, VCAM1, VDR, VEGFA, VEGFC, VHL, VKORC1, VPS4A,
VPS4B, VWF, WARS1, WDR62, WEE1, WFDC2, WNK1, WT1, XIAP, XPO1, XRCC1, YBX1, ZEB1
